Set: ubiquinone metabolic process (GO:0006743)
Species: Caenorhabditis elegans
Database: WormEnrichr library GO Biological Process AutoRIF
Set type: genes linked to the term through PubMed papers that mention both

Genes (24):
nuo-3, daf-16, K07C5.2, pyr-1, CYTB, sdhb-1, isp-1, hif-1, mev-1, pha-4, sir-2.1, let-721, aak-2, nuaf-1, ulp-4, nuo-1, skn-1, oxi-1, nuo-6, hmgs-1, daf-12, daf-2, nuaf-3, atp-2
